Organism: Rattus norvegicus
Source: miRDB v6.0
Method: targets predicted by MirTarget, scored from 50 to 100; a score above 80 is most likely real

Predicted targets, score 80 to 90 (16):
Acsl3, Bpnt2, Cxcl12, Ednra, Elavl1, Epcip, Ercc6, Eri1, Fbxo11, Gpm6b, Jag1, Klf3, Krt17, Plk4, Saxo2, Zfp142

Predicted targets, score 90 to 100 (4):
Ubfd1, Prrx1, Ppfia2, Exoc2

microRNA: rno-miR-224-3p
